Organism: Arabidopsis thaliana
Source: Gene Ontology annotations
Aspect: biological process
Evidence codes: IDA direct assay; IEA electronic annotation

Genes annotated directly (1):
- AT3G47170 (HXXXD-type acyl-transferase family protein): acts upstream of or within, IDA PMID:33519864

Genes annotated directly: involved in, IEA (5):
AT1G31690 AT1G31710 AT2G42490 AT3G43670 CuAO1

GO term: putrescine catabolic process
The chemical reactions and pathways resulting in the breakdown of putrescine, 1,4-diaminobutane; putrescine is the metabolic precursor of spermidine and spermine.
Identifier: GO:0009447
Synonyms: putrescine breakdown; putrescine catabolism; putrescine degradation
Parent terms: is a polyamine catabolic process; is a putrescine metabolic process
